# MAPK cascade

Organism: Rattus norvegicus
Source: Gene Ontology annotations
Aspect: biological process
Evidence codes: IBA biological aspect of ancestor; IDA direct assay; IEA electronic annotation; IMP mutant phenotype; ISO sequence orthology; ISS sequence or structural similarity

An intracellular protein kinase cascade containing at least a MAP kinase (MAPK). It starts with the activation of a MAP3K, and the consecutive activation of a MPK2K and a MAPK. The cascade can also contain an additional tier: the upstream MAP4K. The kinases in each tier phosphorylate and activate the kinase in the downstream tier to transmit a signal within a cell.

Genes annotated directly (21):
- Map2k1 (mitogen activated protein kinase kinase 1): acts upstream of or within, IMP PMID:17264162 | involved in, IBA; IEA; ISO
- Map2k2 (mitogen activated protein kinase kinase 2): involved in, IBA; ISO
- Map2k4 (mitogen activated protein kinase kinase 4): acts upstream of or within, ISO | involved in, ISO
- Map2k5 (mitogen activated protein kinase kinase 5): acts upstream of or within, ISO | involved in, IMP PMID:20551324; IMP PMID:20724525; IBA; IEA
- Map2k6 (mitogen-activated protein kinase kinase 6): acts upstream of or within, ISO | involved in, ISO
- Map3k1 (mitogen-activated protein kinase kinase kinase 1): involved in, IDA PMID:9110999; IBA
- Map3k7 (mitogen activated protein kinase kinase kinase 7): acts upstream of or within, ISO | involved in, IDA PMID:16183734; IEA; ISO
- Map3k8 (mitogen-activated protein kinase kinase kinase 8): involved in, IBA; ISO
- Mapk1 (mitogen activated protein kinase 1): acts upstream of or within, ISO | involved in, IMP PMID:17310240; ISO
- Mapk3 (mitogen activated protein kinase 3): involved in, IMP PMID:17310240; ISO
- Mapk7 (mitogen-activated protein kinase 7): involved in, IMP PMID:11782488; IMP PMID:20724525
- Nf1 (neurofibromin 1): acts upstream of or within, ISO | involved in, ISS
- Pebp1 (phosphatidylethanolamine binding protein 1): involved in, IDA PMID:10490027
- Ptk2 (protein tyrosine kinase 2): involved in, IMP PMID:12764094
- Ptk2b (protein tyrosine kinase 2 beta): involved in, IMP PMID:15096502
- Raf1 (Raf-1 proto-oncogene, serine/threonine kinase): involved in, IDA PMID:15886202; IMP PMID:17310240; IBA; ISO
- Shank3 (SH3 and multiple ankyrin repeat domains 3): acts upstream of or within, ISO | involved in, ISS
- Smad1 (SMAD family member 1): acts upstream of or within, ISO | involved in, IMP PMID:16427075
- Stub1 (STIP1 homology and U-box containing protein 1): involved in, IMP PMID:20724525
- Taok2 (TAO kinase 2): involved in, IDA PMID:10497253; IBA
- Taok3 (TAO kinase 3): involved in, IBA; IEA; ISO

Genes annotated directly: involved in, IEA (28):
Nlk Ksr1 Pak1 Pea15 Map4k2 Map3k3 ENSRNOG00000067941 Iqgap1 Map4k3 Akap13 Mapk6 Map3k21 Mir140 Mapk4 Map3k15 Map3k10 Sh3rf1 Map3k9 Mapk15 Ripk1 Pxn Map4k5 Ksr2 Ripk2 Map4k4
Pak3 Map3k6 Mapk13

Genes annotated directly: involved in, IEA; ISO (15):
- Pou4f2 (POU class 4 homeobox 2)
- Lrrk2 (leucine-rich repeat kinase 2)
- Map3k20 (mitogen-activated protein kinase kinase kinase 20)
- Zfp36l2 (zinc finger protein 36, C3H type-like 2)
- Mapkapk2 (MAPK activated protein kinase 2)
- Mapk12 (mitogen-activated protein kinase 12)
- Tlr7 (toll-like receptor 7)
- Edn1 (endothelin 1)
- Map3k4 (mitogen activated protein kinase kinase kinase 4)
- Map3k5 (mitogen-activated protein kinase kinase kinase 5)
- Map3k11 (mitogen-activated protein kinase kinase kinase 11)
- Smad3 (SMAD family member 3)
- Mapk11 (mitogen-activated protein kinase 11)
- Plvap (plasmalemma vesicle associated protein)
- Mapkapk3 (MAPK activated protein kinase 3)

Genes annotated directly: acts upstream of or within, ISO (16):
- Rhbdd3 (rhomboid domain containing 3)
- Abcc9 (ATP binding cassette subfamily C member 9)
- Slc11a1 (solute carrier family 11 member 1)
- Nphs1 (NPHS1 adhesion molecule, nephrin)
- Blvra (biliverdin reductase A)
- Brap (BRCA1 associated protein)
- Map2k3 (mitogen activated protein kinase kinase 3)
- Fgf23 (fibroblast growth factor 23)
- Fgf13 (fibroblast growth factor 13)
- Mapk8ip2 (mitogen-activated protein kinase 8 interacting protein 2)
- Ppm1l (protein phosphatase, Mg2+/Mn2+ dependent, 1L)
- Ret (ret proto-oncogene)
- Nrg1 (neuregulin 1)
- Adra2b (adrenoceptor alpha 2B)
- Fgf8 (fibroblast growth factor 8)
- Epgn (epithelial mitogen)

Genes annotated directly: involved in, IBA (7):
Araf, Map3k14, Map3k19, Map3k2, Mink1, Sbk2, Tnik

Genes annotated directly: involved in, ISS; ISO (7):
Scg2 Zfp36l1 Mef2c Zfp36 Ywhae Myc Mos

Genes annotated directly: involved in, ISO (12):
Npr2, Nppb, Mapk8, Hsf1, Atf2, Braf, Tlr3, Ccr5, Ccl3, Mapk14, Nfkb1, Pabpn1

Shown not to apply (2):
- Pak1 : involved in, ISO
- Rit2 (Ras-like without CAAX 2): involved in, ISO

Further genes annotated to more specific terms (69):
Agt, Atf7, Atp1a3, Becn1, Casr, Cckbr, Ccl11, Ccr3, Cd2ap, Cntnap2, Cryab, Ctsh, Cxcr2, Daxx, Dbndd2, Egf, Eno1, Ercc6, Fam3c, Fbxo21, Fgf10, Fgf12, Fgf14, Fgfr3, Gpr146,
Grb10, Grin1, Hacd3, Hesx1, Hspa12b, Htr2b, Inppl1, Iqgap3, Irak1, Irak4, Itgav, Jun, Kars1, Kcnj8, Lgals5, Lrp1, Maged1, Map1lc3a, Map2k7, Map3k12, Map3k13, Map4k1, Mapk10, Mapk8ip1, Mapk8ip3,
Mapk9, Mir504, Myd88, Nr2c2, Oxtr, Prnp, Ptafr, Ptger4, Ror2, Sh3bp5, Smad4, Sox9, Spag9, Stradb, Tnf, Traf6, Wnk4, Wnt5a, Ywhaz

Identifier: GO:0000165
Synonyms: MAP kinase cascade; MAP kinase kinase kinase cascade; MAPK signal transduction; MAPKKK cascade; mitogen-activated protein kinase cascade
Parent terms: is a intracellular signaling cassette
Child terms with annotated genes: JNK cascade (47); p38MAPK cascade (21); stress-activated MAPK cascade (16); ERK1 and ERK2 cascade (47); ERK5 cascade (2)
